spermatogenic failure 2
Rattus norvegicus, Alliance of Genome Resources disease annotations

A spermatogenic failure that is characterized by azoospermia or severe oligozoospermia that has material basis in homozygous or compound heterozygous mutation in the MSH4 gene on chromosome 1p31.

Identifier: DOID:0070164
Synonyms: ASG; aspermiogenesis factor; SPGF2
Parent terms: is a autosomal dominant disease; is a spermatogenic failure
Evidence codes: IEA electronic annotation

Associated genes (1):
- Msh4 (mutS homolog 4): implicated via orthology, IEA based on MSH4 (Hsa)
